Set: Hodgkin'S-Like
Species: Homo sapiens
Database: Harmonizome dataset DisGeNET Gene-Disease Associations
Link: https://www.disgenet.org/browser/0/1/0/C0235598
Set type: disease
Association: gene-disease associations curated from genetic association studies
Measurement: genetic association by data aggregation from genome-wide association and other genetic association studies

Genes (8):
PAX5, KLHDC8B, PCNA, TNFRSF8, CHRDL1, ALK, TP53, CCL18
